Relations of Homo sapiens OPRL1 in MSigDB transcription factor motif sets, through Pathway Commons

OPRL1 has its expression controlled by PAX4.